# ABprpppp

Organism: Caenorhabditis elegans
Source: WormBase anatomy annotations

embryonic cell

Genes expressed here (5):
- hlh-2 (Helix-loop-helix protein hlh-2): WBPaper00002826
- hcp-3 (Histone H3-like centromeric protein hcp-3): uncertain, WBPaper00005281
- egl-18 (Putative transcription factor egl-18): WBPaper00004833
- elt-6 (Transcription factor elt-6): WBPaper00040986; WBPaper00004833
- ten-1 (EGF-like domain-containing protein;Teneurin-1;Tox-GHH domain-containing protein): WBPaper00025239

Genes expressed here: WBPaper00040986 (30):
fkh-4, sdz-38, F16B12.6, die-1, dsl-1, ZK185.1, swsn-7, hnd-1, pes-1, tbx-11, lsy-27, nob-1, ceh-43, egl-5, lin-13, ceh-36, tlp-1, aptf-4, B0310.2, nfyb-1, nhr-2, mml-1, isw-1, T22C8.3, sup-37,
egl-27, sdc-2, mep-1, mir-57, attf-2

Identifier: WBbt:0006179
Parent terms: is a embryonic cell
